Organism: Homo sapiens
Source: Harmonizome dataset InterPro Predicted Protein Domain Annotations
Set type: protein domain
Association: protein-protein domain associations by sequence similarity to domain signatures
Measurement: association by computational motif search

Genes (46):
AFG2A, AFG2B, AFG3L2, ATAD1, ATAD2, ATAD2B, ATAD3A, ATAD3B, ATAD3C, ATAD5, BCS1L, CHTF18, CLPB, CLPX, DRC11, FIGN, FIGNL1, FIGNL2, KATNA1, KATNAL1, KATNAL2, LONP1, LONP2, NSF, NVL,
ORC1, PEX1, PEX6, PSMC1, PSMC2, PSMC3, PSMC4, PSMC5, PSMC6, RFC1, RFC2, RFC4, RFC5, SPAST, SPG7, TRIP13, VCP, VPS4A, VPS4B, WRNIP1, YME1L1

Set: ATPase, AAA-type, core
Link: https://www.ebi.ac.uk/interpro/entry/IPR003959
